Gene list: Karyomegalic interstitial nephritis ORPHA:401996
Species: Homo sapiens
Database: Enrichr library Orphanet Augmented 2021
Set type: genes associated with a disease
Resource: http://www.orphadata.org/

Genes (101):
DYNC1H1, HERC2, MATR3, RBAK, UBR5, TTC21B, ATRN, LANCL1, CASD1, PRKDC, HEATR1, SOCS7, NUP205, REV1, CAND1, WDR27, BAZ1B, CCDC14, CHD8, TSTD2, ARHGAP35, RANBP6, ELP1, NUFIP2, UBR3,
MIB1, ECPAS, PARG, LRRC37A17P, ZNF337, ICE1, FKTN, URB1, MTMR4, ZMYM3, BLTP2, PEX1, DYNC1LI2, RTTN, HUWE1, ZNF510, PAXBP1, RPRD1A, ALS2, BTAF1, RALGAPB, ZMYM4, SKIC3, TMTC4, FAN1,
PPIP5K1, EXD2, LARS2, ZNF770, TP53BP1, DDX42, GCN1, ALMS1, MDN1, GTF3C1, GPAM, ZKSCAN2, HERC2P2, ACACA, GTF2I, XPO4, LRPPRC, CAPRIN1, COPG2, XPO1, PRPF8, TASOR2, PIP4K2B, KLHL11, LARS1,
SUN1, TARBP1, PTPDC1, TOMM70, SMARCAD1, USP24, ANKRD17, SUGP2, AKAP11, TNKS, CKAP5, HECTD1, PIK3R4, ZNF507, ZFP62, QSER1, MTOR, CAMSAP1, MCM3AP, NUP133, ATG2B, ZFYVE9, RBM12B, EFCAB7, RANBP2,
DROSHA
